Organism: Homo sapiens
Source: Harmonizome dataset DISEASES Text-mining Gene-Disease Association Evidence Scores
Set type: disease
Association: gene-disease associations from automated text-mining of biomedical literature
Measurement: association by text-mining

Genes (159):
ADA, NPPA, KLHL27, TNNI3, PWP1, CRP, PLAT, CD4, PIK3C2A, ARR3, TNNT2, APEX2, ALG9, ALG8, PMM2, ALB, PCLAF, REN, F2, ACADVL, ACE, RIN3, AVP, NFATC4, CD19,
F8, NOTCH1, CIRBP, RAP2A, TARS2, TRIM21, GIN1, SS18, CD34, ABCC9, SERPINC1, JUP, PRG4, QKI, EMP2, SERPINB6, CD5, HADHB, GCLC, INPP5A, NFATC3, SLC29A3, KCNK6, ZFPM2, CD79A,
LAX1, SCYL1, DCTD, SHOC2, FIP1L1, IL2RA, NPPB, ERF, GCM2, SMUG1, CD68, SHD, HRC, ALX4, OCM2, RAET1E, POU1F1, PER3, KCNJ11, OCM, FEV, TBCE, PER1, AFP, CLIP1,
ENO2, GJC1, TF, GPR83, CD38, MPO, CAV1, ZFPM1, IL2, VPREB1, TMTC1, F3, GJA5, F9, UBIAD1, SLC67A1, MAFB, PAX5, CD7, ADAR, F7, ELL, BCL6, ACSL1, VEGFA,
SST, VEGFD, SLC22A5, ARHGEF12, GOT1, ETV3, HBA2, MAP9, CD33, ITGA2B, ITLN1, KCNJ8, IMMT, IL6, HAS2, GOT2, LST1, PIDD1, USF2, TARS1, IGHV1-2, ALPG, ALPP, ALPL, PER2,
DSPP, DLL1, ENPEP, GNB1, NMT1, SSX1, SLC7A11, ICAM2, CAV2, WIPF2, GP2, PAX2, TLR8, PRTN3, MLANA, HAND2, NDUFS4, FBN1, F12, CYP3A4, TBX1, KCNAB2, F13A1, ARRB1, TGM4,
FLCN, IL1RN, DCT, H2AC20, H2AC19, H2AC18, HSPG2, MLX, PNP

Set: pericardial effusion
A pericardium disease that is characterized by an abnormal accumulation of fluid in the pericardial cavity. (Human Disease Ontology, DOID_118)
